1-phosphatidylinositol 4-kinase activity
Saccharomyces cerevisiae S288C, Gene Ontology annotations

Catalysis of the reaction: a 1-phosphatidyl-1D-myo-inositol + ATP = a 1-phosphatidyl-1D-myo-inositol 4-phosphate + ADP + H+.

Identifier: GO:0004430
Synonyms: phosphatidylinositol 4-kinase activity; PI 4-kinase activity; PI4-kinase activity; PI4K; PI4K-alpha activity; PtdIns-4-kinase activity
Parent terms: is a phosphatidylinositol kinase activity
Aspect: molecular function
Evidence codes: EXP inferred from experiment; IBA biological aspect of ancestor; IDA direct assay; IEA electronic annotation; IMP mutant phenotype; RCA reviewed computational analysis

Genes annotated directly (4):
- LSB6 (1-phosphatidylinositol 4-kinase LSB6): enables, IDA PMID:12361950; IMP PMID:12361950; IDA PMID:12523934; IEA; 2 more
- TOR2 (phosphatidylinositol kinase-related protein kinase TOR2): enables, EXP PMID:8846782; IEA
- STT4 (1-phosphatidylinositol 4-kinase STT4): enables, IMP PMID:8288577; IDA PMID:9346907; IEA; IBA; 1 more
- PIK1 (1-phosphatidylinositol 4-kinase): enables, IMP PMID:10587649; IDA PMID:8194527; IDA PMID:8248783; IEA; 2 more
